# hereditary sensorimotor neuropathy with hyperelastic skin

Organism: Homo sapiens
Source: GenCC gene-disease validity submissions

Genes (1):
- FBLN5 (fibulin 5): supportive (autosomal dominant, Orphanet) PMID:21576112

Identifier: MONDO:0017237
